negative regulation of DNA recombination at telomere
Bos taurus, Gene Ontology annotations

Any process that stops, prevents, or reduces the frequency, rate or extent of genetic recombination within the telomere.

Identifier: GO:0048239
Synonyms: down regulation of telomeric recombination at telomere; down-regulation of telomeric recombination at telomere; downregulation of telomeric recombination at telomere; negative regulation of telomeric recombination at telomere; suppression of telomeric recombination at telomere
Parent terms: is a negative regulation of DNA recombination; is a regulation of DNA recombination at telomere
Child terms with annotated genes: negative regulation of telomere maintenance via recombination (1)
Aspect: biological process
Evidence codes: IEA electronic annotation; ISS sequence or structural similarity

Genes annotated directly (1):
- TERF2IP (TERF2 interacting protein): involved in, ISS; IEA

Further genes annotated to more specific terms (1):
- TERF2 (telomeric repeat binding factor 2)
